transcription factor TFIIF complex
Rattus norvegicus, Gene Ontology annotations

A general transcription initiation factor which in humans consists of a heterodimer of an alpha and a beta subunit. Helps recruit RNA polymerase II to the initiation complex and promotes translation elongation.

Identifier: GO:0005674
Parent terms: is a RNA polymerase II transcription regulator complex; part of RNA polymerase II, holoenzyme
Aspect: cellular component
Evidence codes: IBA biological aspect of ancestor; IEA electronic annotation; ISO sequence orthology

Genes annotated directly (2):
- Gtf2f2 (general transcription factor IIF subunit 2): part of, IEA; IBA; ISO
- Gtf2f1 (general transcription factor IIF subunit 1): part of, IBA; IEA; ISO
